Panulirus argus: curated Gene Ontology annotations
Source: UniProt-GOA
Evidence codes: IDA direct assay; ISS sequence or structural similarity

glutamine synthetase activity (molecular function, GO:0004356)
- Q04831 (Glutamine synthetase): enables, ISS

serine-type endopeptidase inhibitor activity (molecular function, GO:0004867)
- B3EWX6 (Panulirin): enables, IDA PMID:24047891

mitochondrion (cellular component, GO:0005739)
- Q04831: located in, ISS
